hsa-miR-3621
Homo sapiens, Harmonizome dataset TargetScan Predicted Nonconserved microRNA Targets

Link: http://www.targetscan.org/cgi-bin/targetscan/vert_70/targetscan.cgi?mirg=hsa-miR-3621
Set type: microRNA
Association: target gene-microRNA associations predicted using nonconserved miRNA seed sequences
Measurement: association by computational motif search

Genes (64):
CARD9, PGCKA1, USP19, CUL1, TECPR2, SOX21, SIX2, TJAP1, ECE1, LYL1, MSI2, ARHGEF11, ELFN2, CD99L2, GNPTG, KAAG1, SKI, FIBCD1, RANBP3, SETBP1, PHETA2, ZNF865, PAK6-AS1, FOXD4, KCNE1,
MBD3, HOXA7, TSKU, TP73, RCN1, LOC100130357, ACVR1C, CIAO3, C11orf96, TADA2B, FOXD4L4, FOXD4L5, FOXD4L6, FOXD4L3, UBE2O, CCDC71L, LMTK1, FAAP20, H3-3B, BTBD2, MIR1915HG, EN1, GMEB2, ABCD3, ARHGEF18,
FBXL19, CCNJL, TNRC6C, ZNF783, VASP, TRARG1, PALM, CDC16, POLR2L, BICRAL, PHF13, PRRC2B, TSC1, XXYLT1
